Organism: Homo sapiens
Source: ChEA3 tissue library, circulatory
Content: genes co-expressed with the factor in samples of this tissue

Co-expressed genes (300):
GKN3P KRTAP20-4 OR2T34 TPRX1P1 OR51G1 KRTAP6-3 OR2T29 TRAV25 OR2T5 TRBV25OR9-2 IFNA14 CYCTP DNM1P49 HMHB1 IFNA10 KRTAP9-8 OR7D4 REG3G RP1-281E18.1 RP11-168J5.2 RP11-408E5.4 RP11-51L5.7 RP11-805L22.1 SOCS2P1 TRIM77BP
ZCCHC13 OR10G1P RP11-1H8.6 RP11-513D4.3 KRTAP4-4 OR4A11P OR8B8 IQCF5 CRYGB OR5BS1 GLYCAM1 KRTAP19-3 RP11-1166P10.8 SNX3P1Y OR5A1 AC011513.3 OR51A7 OR52E2 RP11-88L20.1 OR7G3 AC007908.1 SETD6P1 OR3A5P RP11-3M1.3 OR51S1
TRAV7 OR56A1 HNRNPMP2 SPPL2C OR13H1 TAAR5 DEFB118 ZNRF4 PADI6 VN1R40P GJB1 TEKTL1 OR51A4 OR5D18 CXorf66 OR1M1 OR4K14 RP1-81D8.5 KIF2B MSGN1 OR8K5 KCNK16 OR4S2 OR4X1 FAM181A
OR2T3 MRM3P1 FEZF1 OR2Y1 OR4B1 SLC6A18 KRTAP10-2 KRTAP10-8 HTR1A TM4SF5 RP1-200G19.1 MRGPRG PRM2 RP11-293B20.2 OR4D6 ACTRT2 KRT76 ISX TCP11X1 BPIFB2 NEUROG3 KIR2DL1 CST9 CATSPER4 OR4S1
IGHV3OR16-15 AC104451.2 OR13A1 ANHX ATOH1 KLK12 ADRA1B KRT85 FRG2EP RP11-216M21.9 OR14A2 OR10H5 NXF2 CLDN25 KRT71 KRT33A FAM236A MRGPRX1 KIR2DL3 KRTAP16-1 IGHV1OR21-1 RP1-20N18.4 VCY VCY1B RBMY1D
OR52A1 SPATA31A1 SMR3B IGHVII-44-2 OLIG3 CCT8L2 INS LMX1A RETNLB HOXD12 SLC6A19 CRYGC S100A7P3 OR4K17 OR5J2 OR5V1 CBY2 CYP2A7P1 OR8B4 NKX1-1 RP11-583F24.4 CDX4 OR8G1 OR5AU1 RBMY1J
TRIM42 OR10D3 ZNF648 DEFB126 GLYATL3 RP11-529P9.1 AC004899.3 OR6V1 AP000350.7 OR10G8 AC254560.1 CPXCR1 OR2G3 RBMY2QP RP11-102D18.1 OR52E4 FCN2 MAGEC2 TRAV1-1 OR4D10 EIF4E1B OR1G1 RP5-859I17.3 VN1R4 OR51D1
FAM47A DEFB119 LRRC52 LGALS16 KIR3DL3 XAGE1A OR13C2 RFX6 LACRT PGLYRP3 KRTAP10-4 LINC02572 OR10P1 WFDC10A ALOX15P2 RNF17 LCE1E OLFM3 SLC22A12 COL6A5 LRFN2 OR4D9 OR4L1 MS4A18 FGF4
TFAMP2 OR56A3 GRXCR1 OR4M1 TSPY8 NEUROG1 MAGEA3 RP11-257I8.1 CRHR1 TGM6 OR11G2 OR2AJ1 WNT1 GPR31 TUBA3GP MORC1 IGHV3-38 NLRP4 RBMY2EP RP11-1137G4.4 TMEM247 OR6B2 CST4 CYP24A1 OR5P3
PCDH8 LRIT1 TFDP3 BFSP2 ADGRA1 ALPI RP11-434D2.11 UMOD WI2-2118C23.2 MAS1L DAZ1 CD164L2 RP11-211N8.6 AVPR1B MYF6 ADAD1 TRAV29DV5 SPMIP7 ZNF971P RP11-533K9.3 PRSS56 CLRN2 GSTA3 RP11-1033H12.3 PRG3
FETUB PRAMEF12 CCDC185 NPVF CTC-575D19.1 H4C7 PITPNM3 OR10H4 OR6E1P MAGEA1 OR52K2 DMRT3 GARIN5B SLC22A24 BPIFA1 HTR3D GOT1L1 GPR25 SLC22A7 OR6B1 PCARE MAGEA11 NUP210P1 FMR1NB RP11-124D2.1
NEU2 SIGLEC29P TMEM174 KRTAP10-7 SCP2D1 PSKH2 TBATA OR2A14 AP000435.3 RP11-351O2.2 CPLX2 RP11-857B24.3 SLC34A1 OTOL1 AL022345.11 RBMY1A1 DRD3 SPATS1 PAGE1 TGM7 OR3A1 SERPINA4 IFNA2 OR3A4P OR4K13

Transcription factor: TGIF2LX (TGFB induced factor homeobox 2 like X-linked)
